# Satb2 (special AT-rich sequence binding protein 2)

Organism: Mus musculus
Source: TFLink, small-scale evidence

Targets (2):
- Trp63 (transformation related protein 63): inferred by curator [TRRUST]; PMID 21965674, 29087512
- Upf3b (UPF3 regulator of nonsense transcripts homolog B (yeast)): inferred by curator [TRRUST]; PMID 29087512, 23925499; inferred by curator [TRRUST]; PMID 29087512, 23925499
